microRNA set: tryptophan catabolic process to kynurenine (GO:0019441)
Species: Homo sapiens
Database: miEAA, GO Annotations indirect mature

microRNAs (31):
hsa-miR-190a-3p, hsa-miR-361-5p, hsa-miR-374a-5p, hsa-miR-8485, hsa-miR-4789-3p, hsa-miR-4433a-5p, hsa-miR-329-3p, hsa-miR-3941, hsa-miR-499b-5p, hsa-miR-362-3p, hsa-miR-603, hsa-miR-3074-3p, hsa-miR-433-3p, hsa-miR-574-5p, hsa-miR-4683, hsa-miR-4658, hsa-miR-153-3p, hsa-miR-2115-3p, hsa-miR-7977, hsa-miR-6790-5p, hsa-miR-1277-5p, hsa-miR-5011-5p, hsa-miR-4789-5p, hsa-miR-1270, hsa-miR-4494,
hsa-miR-335-3p, hsa-miR-620, hsa-miR-4433b-5p, hsa-miR-3657, hsa-miR-7154-5p, hsa-miR-3659
